Organism: Homo sapiens
Source: Harmonizome dataset DepMap CRISPR Gene Dependency
Set type: cell line
Association: gene-cell line associations by sensitivity of cell line to gene knockdown
Measurement: relative cell proliferation

Genes (199):
SPTY2D1, ZER1, IL6R, FOLR1, SMCO4, DOK1, UBE3A, PYGB, CABP2, CAPN5, IL6ST, KCTD17, OR9K2, MBOAT4, CCDC89, CHST9, RAD23B, KRT84, PLEKHB1, FAM151B, MCOLN2, KCTD14, CABP4, SP7, C19orf12,
TP63, DPP3, XRRA1, CCL16, LHX8, C1orf162, EIF2AK4, SPDYE4, TIMP3, LRFN4, CAPZA1, EPS8L3, DCUN1D4, DPEP2, DEFB124, NPAS2, SEBOX, PAK1, SLCO2B1, NADSYN1, EPSTI1, EXOC3L1, NT5C3B, DCAF4L1, NGF,
VPS37C, RNF41, JAK1, CD160, RTKN, FOXD4L5, NFIB, STAT3, KRT72, MTFR1, CKLF, GAST, TSC1, ARHGEF17, MMP2, HCLS1, SLPI, FBXO10, NOX4, C3orf22, NPAS4, BPIFA1, CCL7, OR6C2, ALKAL1,
CCDC25, PLEK, SEC14L4, PHAF1, RBMXL3, INPP5J, TAFA3, CDK20, HSF4, GGTLC1, OR10P1, DQX1, NELL2, P2RY2, IER3IP1, CCL28, NKX2-2, TSPAN18, CLDN12, ISL2, PCK2, RFFL, CHODL, GRB10, TSC2,
LRRC32, GPR6, PLA2G3, KCNA2, SMARCD1, QPRT, ARAP1, HOXC12, SLAMF6, HSPA13, ZNF20, MYCBP, ZNF638, UNC45B, OXCT1, TTC31, CCDC87, ANP32D, USP35, TNF, REV1, PGLYRP3, GLS2, TENT5C, SLC6A17,
ITPRIPL1, DCTN1, DUSP23, ECM1, TMOD1, LRRC30, FBXL5, KCND3, INKA2, MS4A8, GALNT6, SLC38A7, KRT82, KRABD5, APBA3, RNASE9, ALX3, TBX10, B3GNT6, IFI30, P2RY11, CEP57, RIPK3, C5orf34, SOAT2,
FCHSD2, ATG13, CCSER1, CABLES1, CLIC6, EGFR, LAMC3, TMEM127, FIS1, MYO1D, YIPF5, MMP15, TAGLN3, STAT6, TMEM253, SNAI2, BAG4, GZMB, ASGR1, ZNF771, MOGAT2, MAGI3, LRRC8D, NDRG4, EIF4H,
INPPL1, RANBP10, CYB5R4, CASQ2, HRH4, ATF7, RETNLB, TMEM167A, STXBP3, GRK7, MAL, OR11H4, FOLH1, ATP5MGL, RFC1, ELOA, BBS1, FKBPL, CMTM1, MGLL, OR6C1, TMEM219, KRT79, MPP3

Gene set: HOKUG
Glassy Cell Carcinoma of the Cervix cell line (Cancer Dependency Map)
Link: https://depmap.org/portal/cell_line/ACH-002019
